# NMC-G1

Organism: Homo sapiens
Source: Harmonizome dataset GDSC Cell Line Gene Expression Profiles
Set type: cell line
Association: gene-cell line associations by differential expression of gene across cell lines
Measurement: gene expression by microarray

High expression (220):
BGLAP, LTBP3, SOD3, PORCN, THSD4, PIGT, WDR1, TNFRSF10C, URGCP, MRPS6, HIPK2, LIMK1, WDR44, FLG, CERT1, ANK1, FNDC4, ITGA7, HOXB3, SLC5A3, GCHFR, FLOT1, MFGE8, SMAD3, AQP4,
SYNJ2, ZNF440, CROT, MYLK, LRRC2, SEMA4F, HCN2, ACOT8, B3GNT1, MOSPD3, SOX3, CORO2B, UNC45A, FASTK, DMRT1, GAS6, DOCK5, TNFSF4, GNS, CDH4, MIER2, MLC1, EPHB4, ALG13, TECPR2,
CPA4, NUDCD3, P4HTM, SLC4A7, ADAM23, CRAT, SLC12A4, BCL2L1, REEP2, PSPH, TUBG2, NF2, COPG2, ADRA1B, TXK, DDX10, TCEAL4, TP53TG1, CD70, ITGA3, THBS1, STK17A, ATG4A, SCARA3, VAMP5,
PDP1, SLC13A1, ITGB5, CUL4B, CHPF2, ANGPTL2, MFAP5, ENC1, NDUFA1, LMX1B, CTSA, PMS2P2, MYBPC3, IDS, ATP6V0E2, HAB1, ELOB, NDP, CDKN1A, PDLIM4, PDE1C, HPCAL1, CNIH3, SPEG, OR7A5,
CHPF, APP, SBSPON, SH3PXD2A, HCG9, SH3BGRL3, HES2, TNFSF9, FURIN, SEMA6B, SPOCK1, BST1, PTN, HCRTR1, MAN2A1, PLAT, SLC4A3, NEFL, RABGEF1, OSBPL3, POFUT2, OGDHL, ADCK2, DHRS3, TPP1,
BCAM, GABBR2, GALR1, AP3M2, STX1A, PRKRIP1, CCAR2, SLC22A17, GFPT2, PDGFB, STOML1, MARK4, TENM2, RPS6KA2, TRIP6, CAMK2A, ANGPT2, DDR1, ADGRL4, DKK3, TNPO3, RAB40A, ST8SIA5, SLC22A6, NENF,
NMT2, CLIP2, PHYHIP, RPS27L, PLXNA1, ARSB, SLC28A1, ORAI2, SCNN1D, PCSK1N, GUSB, NLRP1, SLIT3, CBX7, CHIT1, DLGAP4, CLU, HHCM, PACS2, SEC14L2, TSC22D4, BBS9, FIS1, HEXA, CD44,
PAK3, SMCP, MEST, USP53, SGCA, ZBTB7B, SMG7-AS1, SEC14L1, NINJ1, NRP1, PLXNB3, SLC20A1, MXRA7, FOXD1, TRIOBP, FKBP9, PAPPA, CEND1, BAX, CD101, TGFB1, AKT1, IGSF6, DPF3, BRF1,
SYNPO, CRISPLD2, PYGB, METRN, DDO, SRPX2, CNTNAP3B, LHX1, TACC1, STK11, ZNF226, PLA2G2E, TCEA2, ZYX, SGSM2, WDR25, CRYGB, ARL4C, ADAM5, TAF6

Low expression (216):
DNAJC13, TOPORS, PSMC5, MTPAP, IDI1, NUP85, ZBTB40, MRPL48, KDM4A, VBP1, NOL11, CREM, DNAJC7, MRPL52, ZNF7, ACTR5, QTRT2, SYNCRIP, RBM12, SRSF3, RFC4, TRA2B, H2BC12L, UBE2N, TLK1,
IARS1, UCK2, ACTL6A, GABPB2, PQBP1, CHORDC1, DCUN1D1, KIN, FAM86C1P, MSL2, SNRPD1, PPP4R3B, UBXN8, SLC39A4, SRSF7, JMJD1C, PIK3C2B, SRSF2, MRPL3, ZBTB44, RPP14, BAZ1A, DDI2, GSTCD, GTF2A2,
TFRC, SLC16A5, PARP1, DCAF13, TPK1, COMMD8, RAN, RPL24, ATG3, NOL7, PNN, CHEK2, ILF2, CDC73, CCT2, HAUS6, ATAD2, CCDC59, EIF3J, RBMX, HTATSF1, ACTR8, RFX5, PRPF39, USP39,
ZNF34, REV1, LEMD3, EXOSC8, PPP6R3, PEX13, THAP12, RAD21, ATP5F1C, NIT2, TFG, SERBP1, DKC1, ZNF79, EBNA1BP2, ZNF273, POGK, EIF4G2, MTERF3, DTX4, KIF5B, CUL2, EML4, UTP11, NFYA,
TBL1XR1, RMND5A, SF3B1, YARS2, GLRX3, XPO1, TOMM70, RPE, SCARF1, MPHOSPH6, TGFB3, DDX39A, PRDM2, FMR1, ENY2, SNX4, XRCC5, OTUD4, FBXO34, ZNF84, RRN3, C2CD5, MPHOSPH10, CYP27B1, UCHL5,
PRR5, TTLL4, ASXL2, EEF1E1, PRP4K, PSMC3, WDR12, PMS1, HNRNPM, NELL2, CACYBP, TEX10, SP2, NFKB1, NUP54, HRH4, ZNF268, RNF138, GTPBP4, WAC, USP15, TIA1, TPRKB, PMEL, ANAPC1,
RBBP4, ANKRD49, BCLAF1, PTGES3, ZNF473, MCM3, EIF4A3, TOPBP1, NCALD, SART3, NUP93, ZNF552, CDC5L, YME1L1, DDX1, UFD1, GMEB1, FASTKD2, PTBP3, UCHL3, ZC3H15, MSH6, TAF2, NUP107, SEH1L,
PSMD11, UTP6, SGMS1, UBE2D3, PHIP, BGN, FBXW7, FADS2, GTF2E1, MGC12488, CPSF6, SMC1A, POLR3B, NBR2, TP53BP2, DHODH, NUP98, CD53, MBIP, SEPHS1, ANKRD27, TARDBP, FIP1L1, HAT1, DPP3,
NVL, SAA4, SSB, WDR77, TMEM87A, PCNP, MAGOH, FPGT, OSBPL11, GNPAT, GPM6A, ZFAND1, NASP, YTHDF2, DDX46, AK2
